Organism: Homo sapiens
Source: Harmonizome dataset GO Biological Process Annotations 2023
Set type: biological process
Association: gene-biological process associations from curated gene annotations
Measurement: association by literature curation

Genes (8):
- FOXE1 (forkhead box E1)
- MAZ (MYC associated zinc finger protein)
- MED18 (mediator complex subunit 18)
- PCF11 (PCF11 cleavage and polyadenylation factor subunit)
- SCAF8 (SR-related CTD associated factor 8)
- SETX (senataxin)
- SSU72 (SSU72 homolog, RNA polymerase II CTD phosphatase)
- XRN2 (5'-3' exoribonuclease 2)

Set: termination of RNA polymerase II transcription
The process in which the synthesis of an RNA molecule by RNA polymerase II using a DNA template is completed. (Gene Ontology, GO_0006369)
Link: http://amigo.geneontology.org/amigo/term/GO_0006369
